# eggshell morphology variant

Organism: Caenorhabditis elegans
Source: WormBase phenotype annotations

Any variation in the overall structure or appearance of the protective barrier which isolates the embryo from the external environment, compared to control .

Genes whose perturbation gives this phenotype (5):
- cyp-31A2 (CYtochrome P450 family): (RNAi) WBPaper00033072
- emb-8 (NADPH--cytochrome P450 reductase): (allele) WBPaper00033072
- sep-1 (Separin homolog sep-1): (allele) WBPaper00033072; (allele) WBPaper00040142
- rad-51 (DNA repair protein RAD51 homolog): (RNAi) WBPaper00003358
- nhr-23 (Nuclear hormone receptor family member nhr-23): (RNAi) WBPaper00003081

Identifier: WBPhenotype:0001836
Parent terms: is a egg morphology variant; is a extracellular component phenotype
